Organism: Homo sapiens
Source: Enrichr library lncHUB lncRNA Co-Expression
Set type: genes whose expression correlates most with the named gene across public RNA-seq samples
Resource: https://amp.pharm.mssm.edu/lnchub/

Genes (100):
ANKRD61, SMCHD1, MAP3K2, HOOK3, RPS6KA3, ZNF460, CCDC7, STYX, REL, POU5F2, BRWD1, RC3H1, CHD9, MKLN1, TYW5, TAS2R46, DSPP, PHC3, PLEKHA3, WDR74, ZBTB20, PBOV1, CD226, SPDYE1, RORA,
ZBTB37, BRAF, HAPSTR1, TAS2R19, KIAA0825, USP45, TAS2R4, OR51B6, LPP, CATSPERT, NFAT5, SFT2D2, ZNF124, HIPK3, ZNF484, EXOC8, ZNF80, XRN1, GPR52, OR2D3, ZDHHC21, EMB, INO80D, CNOT6L, ATXN1,
CPLANE1, ZNF891, ZNF283, UBN2, ZNF678, BOLL, IGF1, TAS2R30, SPDYE5, TP53INP1, ADAM20, CDR1, LRP2BP, PP2D1, RANBP17, RP1, DUXB, OR1L4, TOR1AIP2, PUS7L, NOTCH2NLA, ATM, MBNL1, OR13H1, NUFIP2,
HYCC2, ZNF451, PTAR1, RASA2, TRAM1, CC2D2B, VPS13B, RIMOC1, KRABD5, PUS10, GDAP2, GPR82, CFAP54, C11orf65, RNPC3, OCLM, RO60, GPR171, UBE2W, VPS13C, ELK4, TAS2R13, ANKAR, MTRNR2L4, SLC30A7

Gene list: LINC02711
